Organism: Homo sapiens
Source: Enrichr library Rare Diseases AutoRIF Gene Lists
Set type: genes associated with a disease
Resource: https://amp.pharm.mssm.edu/geneshot/

Genes (143):
- ABCA3 (ATP binding cassette subfamily A member 3)
- ABO (ABO, alpha 1-3-N-acetylgalactosaminyltransferase and alpha 1-3-galactosyltransferase)
- ABR (ABR activator of RhoGEF and GTPase)
- ACD (ACD shelterin complex subunit and telomerase recruitment factor)
- ACE (angiotensin I converting enzyme)
- AFM (afamin)
- AGA (aspartylglucosaminidase)
- AGT (angiotensinogen)
- ANG (angiogenin)
- AVP (arginine vasopressin)
- BAD (BCL2 associated agonist of cell death)
- BAX (BCL2 associated X, apoptosis regulator)
- BCR (BCR activator of RhoGEF and GTPase)
- C2 (complement C2)
- C3 (complement C3)
- C5 (complement C5)
- CA2 (carbonic anhydrase 2)
- CAD (carbamoyl-phosphate synthetase 2, aspartate transcarbamylase, and dihydroorotase)
- CCL2 (C-C motif chemokine ligand 2)
- CCL4 (C-C motif chemokine ligand 4)
- CCN2 (cellular communication network factor 2)
- CD14 (CD14 molecule)
- CD34 (CD34 molecule)
- CD4 (CD4 molecule)
- CD40 (CD40 molecule)
- CFP (complement factor properdin)
- CFTR (CF transmembrane conductance regulator)
- CGA (glycoprotein hormones, alpha polypeptide)
- CIC (capicua transcriptional repressor)
- CNP (2',3'-cyclic nucleotide 3' phosphodiesterase)
- COIL (coilin)
- CPM (carboxypeptidase M)
- CPVL (carboxypeptidase vitellogenic like)
- CRH (corticotropin releasing hormone)
- CRP (C-reactive protein)
- DAO (D-amino acid oxidase)
- DCT (dopachrome tautomerase)
- ECD (ecdysoneless cell cycle regulator)
- EGF (epidermal growth factor)
- EPCAM (epithelial cell adhesion molecule)
- EPO (erythropoietin)
- ERAS (ES cell expressed Ras)
- F2 (coagulation factor II, thrombin)
- FEV (FEV transcription factor, ETS family member)
- FGR (FGR proto-oncogene, Src family tyrosine kinase)
- FLT1 (fms related receptor tyrosine kinase 1)
- FOXA2 (forkhead box A2)
- FRY (FRY microtubule binding protein)
- GAL (galanin and GMAP prepropeptide)
- GAN (gigaxonin)
- GSTP1 (glutathione S-transferase pi 1)
- HBA1 (hemoglobin subunit alpha 1)
- HBD (hemoglobin subunit delta)
- HGF (hepatocyte growth factor)
- HMOX1 (heme oxygenase 1)
- HP (haptoglobin)
- HRAS (HRas proto-oncogene, GTPase)
- ICAM1 (intercellular adhesion molecule 1)
- IGHMBP2 (immunoglobulin mu DNA binding protein 2)
- IL10 (interleukin 10)
- IL18 (interleukin 18)
- IL1RN (interleukin 1 receptor antagonist)
- IL6 (interleukin 6)
- INS (insulin)
- KIT (KIT proto-oncogene, receptor tyrosine kinase)
- KL (klotho)
- KY (kyphoscoliosis peptidase)
- LCN2 (lipocalin 2)
- LIFR (LIF receptor subunit alpha)
- LPCAT1 (lysophosphatidylcholine acyltransferase 1)
- LPO (lactoperoxidase)
- LUM (lumican)
- MAF (MAF bZIP transcription factor)
- MAK (male germ cell associated kinase)
- MAL (mal, T cell differentiation protein (MAL blood group))
- MARCO (macrophage receptor with collagenous structure)
- MBL2 (mannose binding lectin 2)
- MBP (myelin basic protein)
- MIF (macrophage migration inhibitory factor)
- MIP (major intrinsic protein of lens fiber)
- MOK (MOK protein kinase)
- MOS (MOS proto-oncogene, serine/threonine kinase)
- MPO (myeloperoxidase)
- MSC (musculin)
- MSN (moesin)
- MTM1 (myotubularin 1)
- MUC1 (mucin 1, cell surface associated)
- NEB (nebulin)
- NKX2-1 (NK2 homeobox 1)
- NNT (nicotinamide nucleotide transhydrogenase)
- NOS3 (nitric oxide synthase 3)
- NOTO (notochord homeobox)
- NUCLEOLIN (nucleolin multifunctional protein)
- PAH (phenylalanine hydroxylase)
- PDGFB (platelet derived growth factor subunit B)
- PGF (placental growth factor)
- PHOX2B (paired like homeobox 2B)
- PIP (prolactin induced protein)
- POLE (DNA polymerase epsilon, catalytic subunit)
- POLI (DNA polymerase iota)
- POLK (DNA polymerase kappa)
- POMC (proopiomelanocortin)
- PRL (prolactin)
- PTH (parathyroid hormone)
- PTS (6-pyruvoyltetrahydropterin synthase)
- PVR (PVR cell adhesion molecule)
- RAN (RAN, member RAS oncogene family)
- REN (renin)
- RHO (rhodopsin)
- SARAF (store-operated calcium entry associated regulatory factor)
- SARS1 (seryl-tRNA synthetase 1)
- SCD (stearoyl-CoA desaturase)
- SCGB1A1 (secretoglobin family 1A member 1)
- SCNN1A (sodium channel epithelial 1 subunit alpha)
- SFTPA1 (surfactant protein A1)
- SFTPA2 (surfactant protein A2)
- SFTPB (surfactant protein B)
- SFTPC (surfactant protein C)
- SFTPD (surfactant protein D)
- SLPI (secretory leukocyte peptidase inhibitor)
- SMN1 (survival of motor neuron 1, telomeric)
- SOX10 (SRY-box transcription factor 10)
- SOX9 (SRY-box transcription factor 9)
- SRI (sorcin)
- SRY (sex determining region Y)
- STAR (steroidogenic acute regulatory protein)
- STAT3 (signal transducer and activator of transcription 3)
- TAFAZZIN (tafazzin, phospholipid-lysophospholipid transacylase)
- TAT (tyrosine aminotransferase)
- TEF (TEF transcription factor, PAR bZIP family member)
- TF (transferrin)
- TG (thyroglobulin)
- TGFB1 (transforming growth factor beta 1)
- TLR2 (toll like receptor 2)
- TLR4 (toll like receptor 4)
- TNF (tumor necrosis factor)
- TRH (thyrotropin releasing hormone)
- TTF1 (transcription termination factor 1)
- TTN (titin)
- TTPA (alpha tocopherol transfer protein)
- VEGFA (vascular endothelial growth factor A)
- VIP (vasoactive intestinal peptide)
- VWF (von Willebrand factor)

Gene list: Respiratory distress syndrome infant
